# Malignant mesothelioma

Organism: Homo sapiens
Source: Enrichr library Rare Diseases AutoRIF Gene Lists
Set type: genes associated with a disease
Resource: https://amp.pharm.mssm.edu/geneshot/

Genes (103):
ADA AKT1 ALK APC ARC ASL ATM BAD BAP1 BAX BCL2 BCL2L1 BID BIRC5 BRAF BRCA1 CALB2 CARS1 CASP3 CASP8 CCL2 CD24 CD274 CD34 CD4
CD44 CD68 CD99 CDK4 CDKN1A CDKN1B CDKN2A CDKN2B CEACAM5 CPO CRP CTNNB1 CXCR4 EFEMP1 EGF EGFR EPCAM ERBB2 ERCC1 FAS FGF2 FOS FOXP3 GAN GLI1
GPI HGF HIF1A HMGB1 HP IMP3 KIN KIT KRAS KRT5 LATS2 MAL MARCO MARS1 MDM2 MKI67 MME MMP9 MSC MSLN MTOR MUSK MVP MYC NF2
NKX2-1 NLRP3 NODAL PCNA PDCD1 PDGFRB PDPN PIK3CA POLE PTEN PTGS2 REN RHO SLC2A1 SP1 SRC STAT3 TERT TGFB1 TNF TNFSF10 TOP2A TP53 TTF1 VEGFA
WT1 XIAP YAP1
